GO term: canonical inflammasome complex assembly
Species: Homo sapiens
Database: Gene Ontology annotations
Description: The aggregation, arrangement and bonding together of a set of components to form an inflammasome complex.
Identifier: GO:0140632
Parent terms: is a protein-containing complex assembly; part of inflammasome-mediated signaling pathway
Child terms with annotated genes: NLRP3 inflammasome complex assembly (7); CARD8 inflammasome complex assembly (1); NLRP6 inflammasome complex assembly (1); NLRP1 inflammasome complex assembly (1)
Aspect: biological process
Evidence codes: IEA electronic annotation

Genes annotated directly (2):
- NLRP1 (NLR family pyrin domain containing 1): involved in, IEA
- PYCARD (PYD and CARD domain containing): involved in, IEA

Further genes annotated to more specific terms (8):
CARD8 CCDC92 IRAK1 IRAK2 IRAK4 MYD88 NLRP3 NLRP6
